# Hmga2

Organism: Mus musculus
Source: miEAA, miRTarBase mature

microRNAs (3):
mmu-let-7a-5p, mmu-miR-196a-5p, mmu-miR-33-5p
